microRNA set: Tcf4
Species: Rattus norvegicus
Database: miEAA, TransmiR Transcription factors precursor

microRNAs (19):
rno-mir-106b, rno-mir-133c, rno-mir-204, rno-mir-25, rno-mir-26b, rno-mir-297, rno-mir-301a, rno-mir-3099, rno-mir-32, rno-mir-338, rno-mir-344i, rno-mir-3571, rno-mir-361, rno-mir-449a, rno-mir-449c, rno-mir-709, rno-mir-7b, rno-mir-872, rno-mir-93
